Relations of Homo sapiens ADGRG5 in curated interaction databases, through Pathway Commons

ADGRG5 interacts with ABCA3 (IntAct/BioGRID) [PMID 28514442, 33961781]; ABCB8 (IntAct/BioGRID) [PMID 28514442]; ABHD14A (IntAct/BioGRID) [PMID 28514442, 33961781]; ACP2 (IntAct/BioGRID) [PMID 28514442]; ACVR1B (IntAct/BioGRID) [PMID 28514442, 33961781]; ACVR2B (IntAct/BioGRID) [PMID 28514442]; ADAM9 (BioGRID) [PMID 33961781]; ALG9 (IntAct/BioGRID) [PMID 28514442, 33961781]; ANO6 (IntAct/BioGRID) [PMID 28514442, 33961781]; ASPHD2 (IntAct/BioGRID) [PMID 28514442, 33961781]; ATL3 (IntAct/BioGRID) [PMID 28514442, 33961781]; ATP13A3 (IntAct/BioGRID) [PMID 28514442, 33961781]; ATP6V0A1 (IntAct/BioGRID) [PMID 28514442]; B4GALT5 (BioGRID) [PMID 33961781]; BMPR1A (IntAct/BioGRID) [PMID 28514442, 33961781]; BRAT1 (IntAct/BioGRID) [PMID 28514442, 33961781]; CANX (IntAct/BioGRID) [PMID 28514442, 33961781]; CCDC115 (BioGRID) [PMID 33961781]; CERS6 (BioGRID) [PMID 33961781]; CHRNA5 (IntAct/BioGRID) [PMID 28514442, 33961781]; CRELD1 (IntAct/BioGRID) [PMID 28514442]; DCAKD (IntAct/BioGRID) [PMID 28514442]; DNAJC18 (IntAct/BioGRID) [PMID 28514442, 33961781]; DPY19L4 (BioGRID) [PMID 33961781]; EDEM2 (IntAct/BioGRID) [PMID 28514442, 33961781].
ADGRG5 interacts with EPHB3 (IntAct/BioGRID) [PMID 28514442, 33961781]; ERGIC3 (IntAct/BioGRID) [PMID 28514442, 33961781]; FAM131B (BioGRID) [PMID 28514442, 33961781]; FAM3C (IntAct/BioGRID) [PMID 28514442]; FITM2 (IntAct/BioGRID) [PMID 28514442, 33961781]; FLVCR1 (IntAct/BioGRID) [PMID 28514442, 33961781]; FSTL1 (IntAct/BioGRID) [PMID 28514442, 33961781]; FZD2 (IntAct/BioGRID) [PMID 28514442, 33961781]; FZD3 (IntAct/BioGRID) [PMID 28514442, 33961781]; FZD6 (IntAct/BioGRID) [PMID 28514442]; GJA1 (IntAct/BioGRID) [PMID 28514442, 33961781]; GJC1 (IntAct/BioGRID) [PMID 28514442, 33961781]; GPM6A (IntAct/BioGRID) [PMID 28514442, 33961781]; GPM6B (IntAct/BioGRID) [PMID 28514442, 33961781]; GPR50 (IntAct/BioGRID) [PMID 28514442]; GRAMD1A (IntAct/BioGRID) [PMID 28514442, 33961781]; GRAMD1B (IntAct/BioGRID) [PMID 28514442, 33961781]; HMGCR (IntAct/BioGRID) [PMID 28514442, 33961781]; IFNGR1 (IntAct/BioGRID) [PMID 28514442, 33961781]; KLRG2 (IntAct/BioGRID) [PMID 28514442, 33961781]; LCLAT1 (IntAct/BioGRID) [PMID 28514442, 33961781]; LRP10 (IntAct/BioGRID) [PMID 28514442, 33961781]; LSR (IntAct/BioGRID) [PMID 28514442, 33961781]; MFSD8 (IntAct/BioGRID) [PMID 28514442, 33961781]; MIA2 (IntAct/BioGRID) [PMID 28514442, 33961781].
ADGRG5 interacts with MIA3 (BioGRID) [PMID 33961781]; MOSPD2 (IntAct/BioGRID) [PMID 28514442, 33961781]; NUS1 (IntAct/BioGRID) [PMID 28514442]; OSBPL8 (IntAct/BioGRID) [PMID 28514442, 33961781]; PIGM (IntAct/BioGRID) [PMID 28514442, 33961781]; PIGO (IntAct/BioGRID) [PMID 28514442]; PLPPR3 (IntAct/BioGRID) [PMID 28514442, 33961781]; POMK (IntAct/BioGRID) [PMID 28514442, 33961781]; PRXL2A (IntAct/BioGRID) [PMID 28514442, 33961781]; PTPN1 (IntAct/BioGRID) [PMID 28514442, 33961781]; REEP6 (IntAct/BioGRID) [PMID 28514442, 33961781]; RFT1 (IntAct/BioGRID) [PMID 28514442]; SARAF (BioGRID) [PMID 33961781]; SEC11C (IntAct/BioGRID) [PMID 28514442, 33961781]; SERINC1 (IntAct/BioGRID) [PMID 28514442, 33961781]; SGPP1 (IntAct/BioGRID) [PMID 28514442, 33961781]; SIDT2 (IntAct/BioGRID) [PMID 28514442, 33961781]; SIGMAR1 (IntAct/BioGRID) [PMID 28514442, 33961781]; SLC12A9 (IntAct/BioGRID) [PMID 28514442, 33961781]; SLC19A2 (IntAct/BioGRID) [PMID 28514442, 33961781]; SLC29A1 (IntAct/BioGRID) [PMID 28514442, 33961781]; SLC30A1 (IntAct/BioGRID) [PMID 28514442, 33961781]; SLC39A1 (IntAct/BioGRID) [PMID 28514442]; SLC47A1 (IntAct/BioGRID) [PMID 28514442]; SLC4A2 (BioGRID) [PMID 33961781].
ADGRG5 interacts with SLC6A6 (IntAct/BioGRID) [PMID 28514442]; SOAT1 (IntAct/BioGRID) [PMID 28514442]; SPPL2B (IntAct/BioGRID) [PMID 28514442]; SPPL3 (IntAct/BioGRID) [PMID 28514442, 33961781]; SRPK2 (IntAct/BioGRID) [PMID 23602568]; SYNGR2 (IntAct/BioGRID) [PMID 28514442]; TMED7 (IntAct/BioGRID) [PMID 28514442, 33961781]; TMEM179B (BioGRID) [PMID 33961781]; TMEM59 (BioGRID) [PMID 33961781]; TMEM68 (IntAct/BioGRID) [PMID 28514442, 33961781]; TMUB1 (IntAct/BioGRID) [PMID 28514442, 33961781]; TMX4 (IntAct/BioGRID) [PMID 28514442, 33961781]; TNFSF9 (IntAct/BioGRID) [PMID 28514442]; TRIM59 (IntAct/BioGRID) [PMID 28514442, 33961781]; TSPAN10 (IntAct/BioGRID) [PMID 28514442, 33961781]; TSPAN3 (IntAct/BioGRID) [PMID 28514442, 33961781]; TXNDC11 (BioGRID) [PMID 33961781]; XKR8 (BioGRID) [PMID 33961781].